# Protein processing in endoplasmic reticulum

Organism: Rattus norvegicus
Source: miEAA, KEGG mature

microRNAs (14):
rno-miR-1-3p rno-miR-15b-5p rno-miR-16-5p rno-miR-17-5p rno-miR-199a-5p rno-miR-215 rno-miR-27a-3p rno-miR-290 rno-miR-292-5p rno-miR-29a-3p rno-miR-34a-5p rno-miR-350 rno-miR-378a-3p rno-miR-378a-5p
